Organism: Homo sapiens
Source: TFLink, small-scale evidence (part 3 of 3)

Targets, continued:
- PLXNA1: chromatin immunoprecipitation assay, inferred by curator [GTRD, ReMap, TRRUST]; PMID 29087512, 29126285, 27924024, 23318417
- PMAIP1: chromatin immunoprecipitation array, chromatin immunoprecipitation assay, inferred by curator [DoRothEA, GTRD, HTRI, ReMap]; PMID 17721441, 20610535, 29126285, 31340985, 27924024, 22900683
- PMEPA1: chromatin immunoprecipitation array, chromatin immunoprecipitation assay, inferred by curator [GTRD, HTRI, IntAct_via_DoRothEA, ReMap, TFactS_via_DoRothea, TRRUST]; PMID 29126285, 20610535, 24234451, 18703514, 17075604, 23518348 and 7 more
- PML: chromatin immunoprecipitation array, chromatin immunoprecipitation assay, inferred by curator [GTRD, HTRI, ReMap, TRED]; PMID 29126285, 20610535, 27924024, 17202159, 22900683
- PNPLA4: chromatin immunoprecipitation assay, inferred by curator [DoRothEA, GTRD]; PMID 31340985, 17721441, 27924024
- PNRC1: chromatin immunoprecipitation array, chromatin immunoprecipitation assay, inferred by curator [GTRD, HTRI, ReMap, TRED, TRRUST]; PMID 29126285, 20610535, 10894149, 27924024, 17202159, 29087512 and 1 more
- POU1F1: chromatin immunoprecipitation assay, inferred by curator [GTRD, TRED]; PMID 27924024, 17202159
- POU2F1: chromatin immunoprecipitation assay, inferred by curator [GTRD, ReMap, TRED]; PMID 29126285, 27924024, 17202159
- POU5F1: chromatin immunoprecipitation assay, inferred by curator [GTRD, TRED]; PMID 27924024, 17202159
- PPARG: chromatin immunoprecipitation array, chromatin immunoprecipitation assay, inferred by curator [GTRD, HTRI, ReMap, TRED]; PMID 29126285, 20610535, 27924024, 17202159, 22900683
- PPARGC1A (PPARG coactivator 1 alpha): chromatin immunoprecipitation assay, inferred by curator [GTRD, ReMap, TRED]; PMID 29126285, 27924024, 17202159
- PPBP: chromatin immunoprecipitation array, inferred by curator [HTRI, TRED]; PMID 17202159, 22900683, 20610535
- PPP2R2C: chromatin immunoprecipitation assay, inferred by curator [GTRD, TRED]; PMID 27924024, 17202159
- PPP2R5D: chromatin immunoprecipitation assay, inferred by curator [DoRothEA, GTRD, ReMap]; PMID 31340985, 29126285, 17721441, 27924024
- PRAME: chromatin immunoprecipitation assay, inferred by curator [DoRothEA, GTRD]; PMID 31340985, 17721441, 27924024
- PRKCA: chromatin immunoprecipitation array, chromatin immunoprecipitation assay, inferred by curator [GTRD, HTRI, ReMap, TRED]; PMID 29126285, 20610535, 27924024, 17202159, 22900683
- PRKCD: chromatin immunoprecipitation assay, inferred by curator [GTRD, HTRI, IntAct_via_DoRothEA, ReMap, TFactS_via_DoRothea]; PMID 29126285, 24234451, 17178875, 23518348, 22761861, 27924024 and 2 more
- PRPS1: chromatin immunoprecipitation array, chromatin immunoprecipitation assay, inferred by curator [DoRothEA, GTRD, HTRI, ReMap]; PMID 17721441, 20610535, 29126285, 31340985, 27924024, 22900683
- PSAP: chromatin immunoprecipitation assay, inferred by curator [GTRD, ReMap, TFactS_via_DoRothea]; PMID 22761861, 29126285, 27924024, 17171640
- PSAT1: chromatin immunoprecipitation assay, inferred by curator [GTRD, ReMap, TRRUST]; PMID 24937452, 29087512, 29126285, 27924024
- PSCA: chromatin immunoprecipitation assay, inferred by curator [GTRD, ReMap, TRRUST]; PMID 23330817, 29087512, 29126285, 27924024
- PTEN: chromatin immunoprecipitation assay, inferred by curator [GTRD, ReMap, TRRUST]; PMID 29126285, 21532617, 23418309, 27924024, 20729295, 29087512
- PTGER2: chromatin immunoprecipitation array, chromatin immunoprecipitation assay, inferred by curator [GTRD, HTRI, ReMap, TRED]; PMID 29126285, 20610535, 27924024, 17202159, 22900683
- PTGS1: chromatin immunoprecipitation array, chromatin immunoprecipitation assay, inferred by curator [GTRD, HTRI, TRED]; PMID 17202159, 27924024, 22900683, 20610535
- PTGS2: chromatin immunoprecipitation assay, inferred by curator [GTRD, ReMap, TRED, TRRUST]; PMID 29126285, 18386814, 27924024, 17202159, 29087512
- PTHLH: chromatin immunoprecipitation array, chromatin immunoprecipitation assay, inferred by curator [GTRD, HTRI, ReMap, TRED]; PMID 29126285, 20610535, 27924024, 17202159, 22900683
- PTPN1: chromatin immunoprecipitation array, chromatin immunoprecipitation assay, inferred by curator [GTRD, HTRI, ReMap, TRRUST]; PMID 22282656, 29126285, 20610535, 27924024, 29087512, 22900683
- PTPN9: chromatin immunoprecipitation array, chromatin immunoprecipitation assay, inferred by curator [DoRothEA, GTRD, HTRI, ReMap]; PMID 17721441, 20610535, 29126285, 31340985, 27924024, 22900683
- PTPRM: chromatin immunoprecipitation array, chromatin immunoprecipitation assay, inferred by curator [DoRothEA, GTRD, HTRI, ReMap]; PMID 17721441, 20610535, 29126285, 31340985, 27924024, 22900683
- PYCR1: chromatin immunoprecipitation assay, inferred by curator [GTRD, ReMap, TFactS_via_DoRothea]; PMID 17553165, 22761861, 29126285, 27924024
- QSOX1: chromatin immunoprecipitation array, chromatin immunoprecipitation assay, inferred by curator [DoRothEA, GTRD, HTRI, ReMap]; PMID 17721441, 20610535, 29126285, 31340985, 27924024, 22900683
- RARA: chromatin immunoprecipitation array, chromatin immunoprecipitation assay, inferred by curator [GTRD, HTRI, ReMap, TRED]; PMID 29126285, 20610535, 27924024, 17202159, 22900683
- RARB: chromatin immunoprecipitation array, chromatin immunoprecipitation assay, inferred by curator [GTRD, HTRI, TRED]; PMID 17202159, 27924024, 22900683, 20610535
- RARG: chromatin immunoprecipitation assay, inferred by curator [GTRD, ReMap, TRED]; PMID 29126285, 27924024, 17202159
- RBMX: chromatin immunoprecipitation array, chromatin immunoprecipitation assay, inferred by curator [DoRothEA, GTRD, HTRI, ReMap]; PMID 17721441, 20610535, 29126285, 31340985, 27924024, 22900683
- RBPMS: chromatin immunoprecipitation array, chromatin immunoprecipitation assay, inferred by curator [DoRothEA, GTRD, HTRI, ReMap]; PMID 17721441, 20610535, 29126285, 31340985, 27924024, 22900683
- RELA: chromatin immunoprecipitation assay, inferred by curator [GTRD, ReMap, TRED, TRRUST]; PMID 29126285, 18386814, 14715080, 15517885, 27924024, 17202159 and 1 more
- REST: chromatin immunoprecipitation assay, inferred by curator [GTRD, ReMap, TRRUST]; PMID 29087512, 24163104, 29126285, 27924024
- RETN: inferred by curator [TRED]; PMID 17202159
- RLN1: chromatin immunoprecipitation assay, inferred by curator [GTRD, IntAct_via_DoRothEA, ReMap]; PMID 27924024, 29126285, 19345326, 24234451
- RNASE4: chromatin immunoprecipitation assay, inferred by curator [DoRothEA, GTRD, ReMap]; PMID 31340985, 29126285, 17721441, 27924024
- RNF4: chromatin immunoprecipitation assay, inferred by curator [GTRD, ReMap, TRED]; PMID 29126285, 27924024, 17202159
- RPE65: chromatin immunoprecipitation assay, inferred by curator [GTRD, ReMap, TRED]; PMID 29126285, 27924024, 17202159
- RUNX2: chromatin immunoprecipitation array, chromatin immunoprecipitation assay, inferred by curator [GTRD, HTRI, TFactS_via_DoRothea]; PMID 20610535, 22761861, 27924024, 22900683, 19389811
- S100A8 (S100 calcium binding protein A8): chromatin immunoprecipitation assay, inferred by curator [GTRD, ReMap, TRED]; PMID 29126285, 27924024, 17202159
- S100A9: chromatin immunoprecipitation assay, inferred by curator [GTRD, ReMap, TRED]; PMID 29126285, 27924024, 17202159
- SAT1: chromatin immunoprecipitation array, chromatin immunoprecipitation assay, inferred by curator [GTRD, HTRI, ReMap, TRED]; PMID 29126285, 20610535, 27924024, 17202159, 22900683
- SCAP: chromatin immunoprecipitation assay, inferred by curator [GTRD, IntAct_via_DoRothEA, ReMap, TFactS_via_DoRothea]; PMID 29126285, 24234451, 15133039, 23518348, 22761861, 27924024
- SCARB1: chromatin immunoprecipitation assay, inferred by curator [GTRD, ReMap, TRED]; PMID 29126285, 27924024, 17202159
- SCD: chromatin immunoprecipitation assay, inferred by curator [GTRD, ReMap, TRED]; PMID 29126285, 27924024, 17202159
- SCGB1D1: chromatin immunoprecipitation assay, inferred by curator [GTRD, TRED]; PMID 27924024, 17202159
- SCNN1A: chromatin immunoprecipitation array, chromatin immunoprecipitation assay, inferred by curator [DoRothEA, GTRD, HTRI]; PMID 17721441, 20610535, 31340985, 27924024, 22900683
- SDF2: chromatin immunoprecipitation assay, inferred by curator [DoRothEA, GTRD, ReMap]; PMID 31340985, 29126285, 17721441, 27924024
- SEMA6B: chromatin immunoprecipitation assay, inferred by curator [GTRD, TRED]; PMID 27924024, 17202159
- SEPTIN7: chromatin immunoprecipitation assay, inferred by curator [GTRD, ReMap, TRRUST]; PMID 16281084, 29087512, 29126285, 27924024
- SERPINB5: chromatin immunoprecipitation assay, electrophoretic mobility shift assay, inferred by curator [GTRD, HTRI, ReMap, TRRUST]; PMID 29126285, 16304843, 27924024, 29087512, 22900683
- SERPINE1: chromatin immunoprecipitation array, chromatin immunoprecipitation assay, inferred by curator [GTRD, HTRI, ReMap, TRED]; PMID 29126285, 20610535, 27924024, 17202159, 22900683
- SERPINF1: chromatin immunoprecipitation array, chromatin immunoprecipitation assay, inferred by curator [GTRD, HTRI, TRED]; PMID 17202159, 27924024, 22900683, 20610535
- SERPINI1: chromatin immunoprecipitation assay, inferred by curator [DoRothEA, GTRD, ReMap]; PMID 31340985, 29126285, 17721441, 27924024
- SESN1: chromatin immunoprecipitation array, chromatin immunoprecipitation assay, inferred by curator [GTRD, HTRI, ReMap, TRRUST]; PMID 29126285, 20610535, 16751804, 27924024, 29087512, 22900683
- SFTPB: chromatin immunoprecipitation assay, inferred by curator [GTRD, ReMap, TRED]; PMID 29126285, 27924024, 17202159
- SLC10A2: chromatin immunoprecipitation assay, inferred by curator [GTRD, ReMap, TRED]; PMID 29126285, 27924024, 17202159
- SLC25A11: chromatin immunoprecipitation assay, inferred by curator [DoRothEA, GTRD, ReMap]; PMID 31340985, 29126285, 17721441, 27924024
- SLC38A3: chromatin immunoprecipitation assay, inferred by curator [GTRD, TRRUST]; PMID 17210686, 29087512, 27924024
- SLC38A6: chromatin immunoprecipitation array, chromatin immunoprecipitation assay, inferred by curator [GTRD, HTRI, ReMap, TRRUST]; PMID 29126285, 20610535, 17210686, 27924024, 29087512, 22900683
- SLC43A1: chromatin immunoprecipitation assay, inferred by curator [GTRD, IntAct_via_DoRothEA, ReMap]; PMID 29126285, 20478527, 27924024, 24234451
- SLC45A3: chromatin immunoprecipitation assay, inferred by curator [GTRD, IntAct_via_DoRothEA, ReMap]; PMID 29126285, 20478527, 27924024, 24234451
- SLC5A5: chromatin immunoprecipitation assay, inferred by curator [GTRD, ReMap, TRED]; PMID 29126285, 27924024, 17202159
- SLC6A2: chromatin immunoprecipitation assay, inferred by curator [GTRD, TRRUST]; PMID 17210686, 29087512, 27924024
- SMAD3: chromatin immunoprecipitation array, chromatin immunoprecipitation assay, inferred by curator [GTRD, HTRI, TRED]; PMID 17202159, 27924024, 22900683, 20610535
- SMARCA1: chromatin immunoprecipitation array, chromatin immunoprecipitation assay, inferred by curator [GTRD, HTRI, ReMap, TRED]; PMID 29126285, 20610535, 27924024, 17202159, 22900683
- SMARCA2: chromatin immunoprecipitation array, chromatin immunoprecipitation assay, inferred by curator [DoRothEA, GTRD, HTRI, ReMap, TRED]; PMID 17721441, 20610535, 29126285, 31340985, 27924024, 17202159 and 1 more
- SMPD1 (sphingomyelin phosphodiesterase 1): chromatin immunoprecipitation assay, inferred by curator [GTRD, ReMap, TRED]; PMID 29126285, 27924024, 17202159
- SMS: chromatin immunoprecipitation array, chromatin immunoprecipitation assay, inferred by curator [DoRothEA, GTRD, HTRI, ReMap, TFactS_via_DoRothea]; PMID 15048993, 17721441, 20610535, 29126285, 31340985, 22761861 and 2 more
- SNAI1: chromatin immunoprecipitation assay, inferred by curator [GTRD, ReMap, TFactS_via_DoRothea]; PMID 16541421, 22761861, 29126285, 27924024
- SNAI2: chromatin immunoprecipitation array, chromatin immunoprecipitation assay, inferred by curator [DoRothEA, GTRD, HTRI, ReMap, TFactS_via_DoRothea]; PMID 17721441, 20610535, 29126285, 31340985, 22761861, 27924024 and 2 more
- SORD: chromatin immunoprecipitation assay, inferred by curator [GTRD, HTRI, IntAct_via_DoRothEA, ReMap]; PMID 29126285, 24234451, 20372835, 23518348, 27924024, 22900683
- SOS1 (SOS Ras/Rac guanine nucleotide exchange factor 1): chromatin immunoprecipitation array, chromatin immunoprecipitation assay, inferred by curator [GTRD, HTRI, ReMap, TRED]; PMID 29126285, 20610535, 27924024, 17202159, 22900683
- SOX4: chromatin immunoprecipitation array, inferred by curator [DoRothEA, HTRI]; PMID 31340985, 22900683, 17721441, 20610535
- SPDEF: chromatin immunoprecipitation assay, inferred by curator [DoRothEA, GTRD, ReMap]; PMID 31340985, 29126285, 17721441, 27924024
- SRD5A3: chromatin immunoprecipitation array, chromatin immunoprecipitation assay, inferred by curator [GTRD, HTRI, ReMap, TRRUST]; PMID 29126285, 20610535, 22194926, 27924024, 29087512, 22900683
- SREBF1: chromatin immunoprecipitation assay, inferred by curator [GTRD, ReMap, TFactS_via_DoRothea]; PMID 16541421, 22761861, 29126285, 27924024
- SREBF2: chromatin immunoprecipitation array, chromatin immunoprecipitation assay, inferred by curator [GTRD, HTRI, ReMap, TFactS_via_DoRothea]; PMID 29126285, 20610535, 22761861, 27924024, 16541421, 22900683
- STAT3: chromatin immunoprecipitation assay, inferred by curator [GTRD, ReMap, TRED]; PMID 29126285, 27924024, 17202159
- STAT5B: chromatin immunoprecipitation assay, inferred by curator [GTRD, ReMap, TRED]; PMID 29126285, 27924024, 17202159
- STEAP2: chromatin immunoprecipitation assay, inferred by curator [GTRD, IntAct_via_DoRothEA, ReMap]; PMID 23518348, 29126285, 27924024, 24234451
- STIM1: chromatin immunoprecipitation array, chromatin immunoprecipitation assay, inferred by curator [GTRD, HTRI, ReMap, TRRUST]; PMID 29126285, 21432868, 20610535, 27924024, 29087512, 22900683
- STK39: chromatin immunoprecipitation array, chromatin immunoprecipitation assay, inferred by curator [GTRD, HTRI, IntAct_via_DoRothEA, ORegAnno, PAZAR, ReMap]; PMID 29126285, 20610535, 24234451, 23518348, 26578589, 18971253 and 2 more
- STRA6: chromatin immunoprecipitation array, chromatin immunoprecipitation assay, inferred by curator [GTRD, HTRI, TRED]; PMID 17202159, 27924024, 22900683, 20610535
- STXBP2: chromatin immunoprecipitation assay, inferred by curator [DoRothEA, GTRD, ReMap]; PMID 31340985, 29126285, 17721441, 27924024
- SUOX: chromatin immunoprecipitation assay, inferred by curator [DoRothEA, GTRD, ReMap]; PMID 31340985, 29126285, 17721441, 27924024
- SUSD6: chromatin immunoprecipitation array, chromatin immunoprecipitation assay, inferred by curator [DoRothEA, GTRD, HTRI, ReMap]; PMID 17721441, 20610535, 29126285, 31340985, 27924024, 22900683
- TBP: chromatin immunoprecipitation array, chromatin immunoprecipitation assay, inferred by curator [GTRD, HTRI, ReMap, TRRUST]; PMID 29126285, 9238003, 20610535, 27924024, 29087512, 22900683
- TCF7: chromatin immunoprecipitation assay, inferred by curator [GTRD, ReMap, TRED]; PMID 29126285, 27924024, 17202159
- TCF7L2 (transcription factor 7 like 2): chromatin immunoprecipitation array, chromatin immunoprecipitation assay, inferred by curator [GTRD, HTRI, ReMap, TRRUST]; PMID 29126285, 20610535, 12799378, 27924024, 29087512, 22900683
- TESK1: chromatin immunoprecipitation assay, inferred by curator [DoRothEA, GTRD, ReMap]; PMID 31340985, 29126285, 17721441, 27924024
- TG: chromatin immunoprecipitation array, chromatin immunoprecipitation assay, inferred by curator [GTRD, HTRI, TRED]; PMID 17202159, 27924024, 22900683, 20610535
- TGFA: chromatin immunoprecipitation assay, inferred by curator [GTRD, ReMap, TRRUST]; PMID 29126285, 29087512, 11556855, 27924024
- TGFB1: chromatin immunoprecipitation assay, inferred by curator [GTRD, ReMap, TRED]; PMID 29126285, 27924024, 17202159
- TGFB2: chromatin immunoprecipitation array, chromatin immunoprecipitation assay, inferred by curator [GTRD, HTRI, ReMap, TRED]; PMID 29126285, 20610535, 27924024, 17202159, 22900683
- TGM1 (transglutaminase 1): chromatin immunoprecipitation assay, inferred by curator [GTRD, ReMap, TRED]; PMID 29126285, 27924024, 17202159
- TH: chromatin immunoprecipitation array, chromatin immunoprecipitation assay, inferred by curator [GTRD, HTRI, ReMap, TRRUST]; PMID 29126285, 20610535, 16356647, 27924024, 29087512, 22900683
- THPO: chromatin immunoprecipitation assay, inferred by curator [GTRD, ReMap, TRED]; PMID 29126285, 27924024, 17202159
- THRA: chromatin immunoprecipitation array, chromatin immunoprecipitation assay, inferred by curator [DoRothEA, GTRD, HTRI]; PMID 17721441, 20610535, 31340985, 27924024, 22900683
- TJP1: chromatin immunoprecipitation array, chromatin immunoprecipitation assay, inferred by curator [GTRD, HTRI, TRRUST]; PMID 20610535, 27924024, 18535113, 29087512, 22900683
- TMEM270: chromatin immunoprecipitation array, chromatin immunoprecipitation assay, inferred by curator [HTRI, ReMap, TFactS_via_DoRothea]; PMID 17624924, 29126285, 20610535, 22761861, 22900683
- TMPRSS2: chromatin immunoprecipitation array, chromatin immunoprecipitation assay, inferred by curator [DoRothEA, GTRD, HTRI, IntAct_via_DoRothEA, ReMap, TRRUST]; PMID 20541699, 20478527, 26175416, 23260764, 20610535, 27728805 and 12 more
- TMSB10: chromatin immunoprecipitation array, chromatin immunoprecipitation assay, inferred by curator [GTRD, HTRI, ReMap, TRED]; PMID 29126285, 20610535, 27924024, 17202159, 22900683
- TNFAIP2: chromatin immunoprecipitation assay, inferred by curator [GTRD, ReMap, TRED]; PMID 29126285, 27924024, 17202159
- TNFRSF11B: chromatin immunoprecipitation assay, inferred by curator [GTRD, ReMap, TRED]; PMID 29126285, 27924024, 17202159
- TNFRSF1A: chromatin immunoprecipitation array, chromatin immunoprecipitation assay, inferred by curator [DoRothEA, GTRD, HTRI, ReMap]; PMID 17721441, 20610535, 29126285, 31340985, 27924024, 22900683
- TNFRSF1B: chromatin immunoprecipitation array, chromatin immunoprecipitation assay, inferred by curator [GTRD, HTRI, ReMap, TRED]; PMID 29126285, 20610535, 27924024, 17202159, 22900683
- TPO: chromatin immunoprecipitation assay, inferred by curator [GTRD, TRED]; PMID 27924024, 17202159
- TRPS1: chromatin immunoprecipitation array, chromatin immunoprecipitation assay, inferred by curator [GTRD, HTRI, ReMap, TRED, TRRUST]; PMID 15613454, 20610535, 29126285, 27924024, 17202159, 29087512 and 1 more
- TRPV3: chromatin immunoprecipitation assay, inferred by curator [GTRD, ReMap, TFactS_via_DoRothea]; PMID 17553165, 22761861, 29126285, 27924024
- TSC1: chromatin immunoprecipitation array, chromatin immunoprecipitation assay, inferred by curator [GTRD, HTRI, ReMap, TRRUST]; PMID 29126285, 20610535, 21036700, 27924024, 29087512, 22900683
- TSC2: chromatin immunoprecipitation array, chromatin immunoprecipitation assay, inferred by curator [GTRD, HTRI, ReMap, TRRUST]; PMID 29126285, 20610535, 21036700, 27924024, 29087512, 22900683
- TYW2: chromatin immunoprecipitation assay, inferred by curator [GTRD, IntAct_via_DoRothEA, ReMap]; PMID 27924024, 29126285, 23260764, 24234451
- UBC (ubiquitin C): chromatin immunoprecipitation array, chromatin immunoprecipitation assay, inferred by curator [DoRothEA, GTRD, HTRI, ReMap]; PMID 17721441, 20610535, 29126285, 31340985, 27924024, 22900683
- UBE2D3: chromatin immunoprecipitation array, chromatin immunoprecipitation assay, inferred by curator [DoRothEA, GTRD, HTRI, ReMap]; PMID 17721441, 20610535, 29126285, 31340985, 27924024, 22900683
- UBE3A: chromatin immunoprecipitation array, chromatin immunoprecipitation assay, inferred by curator [GTRD, HTRI, ReMap, TRED]; PMID 29126285, 20610535, 27924024, 17202159, 22900683
- UCN (urocortin): chromatin immunoprecipitation assay, inferred by curator [GTRD, ReMap, TRRUST]; PMID 23801677, 29087512, 29126285, 27924024
- UCP1: chromatin immunoprecipitation assay, inferred by curator [GTRD, TRED]; PMID 27924024, 17202159
- UCP2: chromatin immunoprecipitation assay, inferred by curator [GTRD, ReMap, TRED]; PMID 29126285, 27924024, 17202159
- UCP3: chromatin immunoprecipitation assay, inferred by curator [GTRD, TRED]; PMID 27924024, 17202159
- UGT1A1: chromatin immunoprecipitation assay, inferred by curator [GTRD, ReMap, TFactS_via_DoRothea]; PMID 17297473, 22761861, 29126285, 27924024
- UGT1A10: inferred by curator [TRED]; PMID 17202159
- UGT1A3: chromatin immunoprecipitation assay, inferred by curator [GTRD, ReMap, TFactS_via_DoRothea]; PMID 22761861, 29126285, 27924024, 18677463
- UGT2B15: chromatin immunoprecipitation assay, inferred by curator [GTRD, IntAct_via_DoRothEA, TRRUST]; PMID 26175416, 24234451, 18302198, 27924024, 29087512
- UGT2B17: chromatin immunoprecipitation assay, inferred by curator [GTRD, IntAct_via_DoRothEA, ReMap]; PMID 29126285, 26175416, 27924024, 24234451
- UGT2B4: chromatin immunoprecipitation assay, inferred by curator [GTRD, ReMap, TRED]; PMID 29126285, 27924024, 17202159
- USP26: inferred by curator [TRRUST]; PMID 20501646, 29087512
- VAPA: chromatin immunoprecipitation array, chromatin immunoprecipitation assay, inferred by curator [DoRothEA, GTRD, HTRI, ReMap]; PMID 17721441, 20610535, 29126285, 31340985, 27924024, 22900683
- VEGFA: chromatin immunoprecipitation assay, inferred by curator [GTRD, ReMap, TRED, TRRUST]; PMID 29126285, 16007189, 23369005, 27924024, 17202159, 29087512
- VIM: chromatin immunoprecipitation assay, inferred by curator [GTRD, ReMap, TRRUST]; PMID 29087512, 29126285, 27924024, 18535113
- WEE1: chromatin immunoprecipitation array, chromatin immunoprecipitation assay, inferred by curator [GTRD, HTRI, ReMap, TRRUST]; PMID 29126285, 20610535, 16281084, 27924024, 29087512, 22900683
- WNT7B: chromatin immunoprecipitation assay, inferred by curator [GTRD, ReMap, TRRUST]; PMID 21741601, 29087512, 29126285, 27924024
- XIAP: chromatin immunoprecipitation assay, inferred by curator [GTRD, ReMap, TRRUST]; PMID 29087512, 29126285, 27924024, 20589722
- XPA: chromatin immunoprecipitation array, chromatin immunoprecipitation assay, inferred by curator [DoRothEA, GTRD, HTRI, ReMap]; PMID 17721441, 20610535, 29126285, 31340985, 27924024, 22900683
- ZBTB16 (zinc finger and BTB domain containing 16): chromatin immunoprecipitation array, chromatin immunoprecipitation assay, inferred by curator [GTRD, HTRI, IntAct_via_DoRothEA, ORegAnno, PAZAR, ReMap]; PMID 20478527, 20610535, 24234451, 29126285, 26578589, 18971253 and 2 more
- ZCCHC9: chromatin immunoprecipitation assay, inferred by curator [DoRothEA, GTRD, ReMap]; PMID 31340985, 29126285, 17721441, 27924024
- ZFHX4: chromatin immunoprecipitation array, chromatin immunoprecipitation assay, inferred by curator [DoRothEA, GTRD, HTRI, ReMap]; PMID 17721441, 20610535, 29126285, 31340985, 27924024, 22900683
- ZMIZ1 (zinc finger MIZ-type containing 1): chromatin immunoprecipitation array, chromatin immunoprecipitation assay, inferred by curator [GTRD, HTRI, ReMap, TRED]; PMID 29126285, 20610535, 27924024, 17202159, 22900683
- ZNF559: chromatin immunoprecipitation assay, inferred by curator [DoRothEA, GTRD]; PMID 31340985, 17721441, 27924024

Transcription factor: AR (androgen receptor)
